Disease: Influenza-like symptoms
Species: Homo sapiens
Database: DisGeNET, all sources
UMLS: C0392171
Class: Sign or Symptom

Score below 0.1, mostly text-mined (30):
CFTR, BATF2, POLA1, PER2, NAT2, CRP, CSF2, EGF, FLNA, CXCL1, GSTP1, IFNA1, IFNA2, IFNA13, IFNB1, IL3, IL4, IL10, IL13, INSRR, ITPA, LTA, PRKCD, TPMT, VEGFA,
HPGDS, ZMYND10, FRMD7, IFNL1, CCR2
